# VLDLR internalisation and degradation

Organism: Rattus norvegicus
Source: Reactome, Enrichment Map gene sets
Note: members projected from human orthologs

Genes (16):
- Ubc (ubiquitin C)
- Ap2a2 (adaptor related protein complex 2 subunit alpha 2)
- Nr1h3 (nuclear receptor subfamily 1, group H, member 3)
- Ubb (ubiquitin B)
- Ap2m1 (adaptor related protein complex 2 subunit mu 1)
- Pcsk9 (proprotein convertase subtilisin/kexin type 9)
- Ap2a1 (adaptor related protein complex 2 subunit alpha 1)
- Ap2b1 (adaptor related protein complex 2 subunit beta 1)
- Cltc (clathrin heavy chain)
- Ubbl1 (ubiquitin B like 1)
- Rps27a (ribosomal protein S27a)
- Mylip (myosin regulatory light chain interacting protein)
- Clta (clathrin, light chain A)
- Ap2s1 (adaptor related protein complex 2 subunit sigma 1)
- Nr1h2 (nuclear receptor subfamily 1, group H, member 2)
- Vldlr (very low density lipoprotein receptor)

Identifier: 10186757
